# Mef2a (myocyte enhancer factor 2A) (part 2 of 2)

Organism: Mus musculus
Source: UniBind robust binding sites
Method: ChIP-seq peaks with a well-placed motif match, within 1000 bases of a transcription start site; from most of the collection's experiments

Genes with a site, most supported first, continued:
Dnm3, Vamp4, Scyl3, Ccdc181, Gm37856, Pou2f1, Tmco1, Pbx1, Gm36980, Rgs4, Gm15852, Gm37502, Fcrla, Fcgr4, Fcgr3, Cfap126, Usf1, Ly9, Cd48, ENSMUSG00000103083, Atp1a2, Pigm, Slamf9, Or10j5, Fcer1a,
Ifi209, Or10aa1, Or6k2, Fmn2, Gm36536, Zbtb18, 4930527J03Rik, Cdc42bpa, ENSMUSG00000103636, Coq8a, Psen2, Gm37033, Stum, Gm37267, Lin9, Tmem63a, Ephx1, Cnih4, ENSMUSG00000054135, ENSMUSG00000102234, Gm37542, ENSMUSG00000094807, 1700112H15Rik, Iars2, Gm37785,
9630028B13Rik, Rrp15, ENSMUSG00000097784, Esrrg, Gm37239, Prox1, Prox1os, Gm38188, Gm37168, Lpgat1, Traf5, Gm26879, Utp25, Hsd11b1, Camk1g, Akap12, Ccdc170, Esr1, ENSMUSG00000096553, ENSMUSG00000110983, Cnksr3, Ulbp1, Pcmt1, Gm48614, ENSMUSG00000112162,
Stxbp5, ENSMUSG00000112146, Gm48281, 4930598N05Rik, Gm31904, Utrn, Stx11, Plagl1, Gm47710, Cited2, Gm20655, Abracl, Ccdc28a, ENSMUSG00000096977, Gm33056, Map7, Bclaf1, ENSMUSG00000069713, Sgk1, Gm47843, Rps12, Snora33, Gm23130, ENSMUSG00000080486, ENSMUSG00000112758,
Arhgap18, Mtcl3, ENSMUSG00000056316, Gm18903, Hddc2, Gm19073, Rwdd1, Gm48045, Dse, Tspyl4, Gm18252, Gm16364, Gtf3c6, Fig4, Ak9, 4933404K13Rik, Atg5, Gm35154, Gm48065, Gm26016, Popdc1, ENSMUSG00000098409, Rps19-ps10, Nepn, ENSMUSG00000112376,
Gm20597, ENSMUSG00000112332, Fam184a, Msl3l2, ENSMUSG00000112327, ENSMUSG00000112345, Lims1, Sh3rf3, ENSMUSG00000055958, Spock2, Rpl27a-ps1, Lrrc20, D830039M14Rik, Macroh2a2, Vps26a, Mypn, Dnajc12, Gm28139, Gm32255, Ado, Arid5b, Ank3, Fam13c, Gm48021, Gm48023,
Zwint, ENSMUSG00000112789, Gstt2, Mif, Gm37782, Gm35721, ENSMUSG00000112662, Gm7842, ENSMUSG00000112674, Gm47015, Tpgs1, Cdc34, Cbarp, Midn, Gamt, Mex3d, Rexo1, Ap3d1, ENSMUSG00000083808, Zbtb7a, BC025920, Slc41a2, Gm40723, Nopchap1, Prdm4,
Bpifc, Stab2, Mybpc1, Arl1, Gm4925, Bltp3b, 4930534H03Rik, Gm17745, Gm48126, Gm48874, ENSMUSG00000112439, Gm33377, Gm33543, Gm33981, Gm37631, Dusp6, ENSMUSG00000112544, Rlig1, Mgat4c, Lrriq1, Gm36283, Syt1, Csrp2, Gm20758, Gm47880,
Glipr1, Kcnc2, ENSMUSG00000111883, Ptprr, Best3, ENSMUSG00000112535, ENSMUSG00000098162, Grip1, Helb, Tmbim4, Lemd3, Gns, ENSMUSG00000111926, Gm35865, Gm48877, Gm47582, Gm47801, 1700021G15Rik, Avil, Tspan31, A730063M14Rik, Ddit3, ENSMUSG00000092384, LOC139637967, ENSMUSG00000086499,
ENSMUSG00000040195, ENSMUSG00000087163, Baz2a, Pan2, Myl6b, Cdk2, ENSMUSG00000107400, Patz1, Pik3ip1, Morc2a, Tug1, Tcn2, Lif, Pgam2, Gm11969, ENSMUSG00000082333, Sun3, Zpbp, Cnrip1, Etaa1, ENSMUSG00000086468, Sertad2, Aftph, Gm12037, Gm12042,
Mir1933, Ugp2, Gm12050, Gm12053, ENSMUSG00000088010, Papolg, ENSMUSG00000084769, Gm12066, ENSMUSG00000032985, Fancl, Ccdc88a, Sptbn1, Psme4, Nsg2, Il9r, Rhbdf1, Efcab9, Dock2, Gm12158, Timd2, Gm12179, Ifi47, Or2y1f, Or2y1d, Zfp354c,
Gm12201, Hnrnpab, 9530068E07Rik, Uqcrq, Acsl6, Fnip1, Slc36a1, Sparc, Gria1, Mrpl22, Irgm2, Gm12258, 2810021J22Rik, Alkbh5, Mief2, Mir5100, Tnfrsf13b, Usp22, Aldh3a2, Akap10, ENSMUSG00000081340, Ubb, ENSMUSG00000087120, Trpv2, Snord49b,
Snord49a, 2410006H16Rik, ENSMUSG00000085170, Dnah9, Gm12296, ENSMUSG00000087058, Slc25a35, Pfas, Snord118, Gm12306, Aloxe3, Kcnab3, Chd3, Cyb5d1, Naa38, Dnah2, Mpdu1, Mir1934, Tnfsfm13, Tnfsf12, Slc2a4, Slc16a13, Slc25a11, Rnf167, Smim48,
ENSMUSG00000111450, Gm23226, Ube2g1, ENSMUSG00000105756, Mir132, Rpa1, Smyd4, Unc119, Poldip2, Vma12, Ift20, Tnfaip1, Ccnq, Nos2, Ksr1, Nf1, Rab11fip4os2, Rnf135, Asic2, Gm11418, Lig3, Gm11423, Slfn8, Ccl3, Synrg,
Ggnbp2, Bcas3os1, Ints2, ENSMUSG00000088091, Cltc, Trim37, Gm11491, Ppm1e, ENSMUSG00000098641, ENSMUSG00000104896, ENSMUSG00000098925, ENSMUSG00000105115, ENSMUSG00000085798, Mmd, Cox11, Stxbp4, Nme1, Nme1-nme2, B230206L02Rik, Rsad1, Gm11540, Slc35b1, Gm29477, Spop, Abi3,
Gngt2, Snf8, Gm11537, Cdk5rap3, D030028A08Rik, 2410003L11Rik, Pip4k2b, Mir8102, Fbxl20, Neurod2, Zpbp2, Rapgefl1, Cdc6, Ccr7, Smarce1, Krtap3-2, Krtap4-7, Gm12348, Atp6v0a1, Mlx, Psmc3ip, ENSMUSG00000064702, Dhx8, ENSMUSG00000085594, Atxn7l3,
ENSMUSG00000084375, ENSMUSG00000086162, Fam187a, 2410004I01Rik, Fmnl1, Arhgap27, Arhgap27os3, Plekhm1, ENSMUSG00000082706, Marchf10, Tanc2, Smarcd2, Cep95, Gm11706, ENSMUSG00000099630, Gna13, Gm11696, Abca9, ENSMUSG00000085985, Jpt1, Tmem94, Recql5, Sap30bp, H3f3b, Fbf1,
Rnf157, Sphk1, Tmem235, ENSMUSG00000077065, Ccdc40, Tbc1d16, Rptor, Rptoros, Slc38a10, ENSMUSG00000085636, Slc25a10, ENSMUSG00000086929, Ogfod3, Hexd, Rab10os, Dtnbos, Dnmt3a, Dnajc27, Cenpo, Ptrhd1, Klhl29, Pum2, Laptm4a, Gm47833, ENSMUSG00000097627,
Gm48209, ENSMUSG00000114066, Gm48584, Slc66a3, Odc1, Ywhaq, Gm4419, Gm47733, Gm6993, Cbll1, Gm29541, Gm48524, Gpr22, Ccdc71l, Efcab10, Atxn7l1os2, Polr1f, Tspan13, ENSMUSG00000114141, Gm25438, Crppa, ENSMUSG00000091007, Agmo, ENSMUSG00000113933, Gm19441,
Lrrn3, ENSMUSG00000112410, Nova1, Gm34304, Gm48659, Strn3, Heatr5a, Baz1a, Gm20403, Gm24296, Nfkbia, Dnaaf2, Pole2, Gm47545, ENSMUSG00000099250, ENSMUSG00000105145, ENSMUSG00000105398, Cdkl1, ENSMUSG00000020992, Gm47290, Gm48866, ENSMUSG00000113278, ENSMUSG00000114028, Trmt5, Slc38a6,
Sgpp1, Zbtb1, Zbtb25, Tmem229b, 9430078K24Rik, Exd2, Ccdc177, Susd6, Gm47941, Med6, ENSMUSG00000064714, ENSMUSG00000102249, Rbm25, Gm3791, ENSMUSG00000113776, Mideas, ENSMUSG00000088403, Cipc, Tmed8, Samd15, Gm18631, Flrt2, Gm35274, Gm25486, Ttc8,
Gm47132, Gm26839, Gm10432, Gm48381, Gm53034, Lgmn, Ddx24, Serpina4-ps1, Serpina3f, Serpina3k, Serpina3m, Gm2800, Gm34081, Mir3072, Gm9661, Gm26912, Klc1, Rd3l, Tmem179, Gm37944, Gm25112, ENSMUSG00000101814, Gm35413, Gm47826, Gm47406,
Lgals8, Gm18856, Tbce, Ggps1, B230303A05Rik, Yae1d1, Gm48778, Gm18131, H2ac15, H2bc15, ENSMUSG00000105580, ENSMUSG00000081265, Gm48356, Gm11333, ENSMUSG00000104750, H2ac10, ENSMUSG00000105109, H2bc3, H2ac5-ps, ENSMUSG00000106595, H4c1, Gm22013, BC005537, Mrs2, Gm34639,
Ripk1, Serpinb6a, Gm47076, ENSMUSG00000088573, Gm6129, Gm18643, Gm47730, ENSMUSG00000114665, ENSMUSG00000114525, Gm48056, Gm48192, ENSMUSG00000114662, ENSMUSG00000114247, Hivep1, ENSMUSG00000088527, Gfod1, Gm47683, ENSMUSG00000112983, Gm33630, ENSMUSG00000088203, Stmnd1, ENSMUSG00000089131, Rnf144b, Ninj1, Spin1,
S1pr3, Gm32834, Shc3, Sema4d, Gm26651, Syk, Gm48336, Gm16578, Gm48623, Rnf44, 5330429C05Rik, Mir6944, Tmed9, ENSMUSG00000110477, Gm48176, Klhl3, Gm47360, ENSMUSG00000021557, ENSMUSG00000114526, Gm48397, Gm47586, Zfp367, Gm47513, Gm4935, ENSMUSG00000110393,
Zfp729b, Zfp729a, ENSMUSG00000114923, D030007L05Rik, Ndufs6, Mrpl36, Gm8227, Zfp825, Gm49763, ENSMUSG00000077337, Glrx, Mctp1, ENSMUSG00000114605, Nr2f1, Arrdc3, Gm48155, Ccnh, Atp6ap1l, Acot12, 4833422C13Rik, Ckmt2, ENSMUSG00000114631, Cmya5, Gm47075, Arsb,
Gm47210, Gm15907, Tbca, Wdr41, Gm48730, Sv2c, ENSMUSG00000100475, ENSMUSG00000114348, Gm37425, ENSMUSG00000114282, Gm47158, Gm54655, ENSMUSG00000104214, Gm47007, Srek1, Adamts6, ENSMUSG00000114564, ENSMUSG00000042590, Kif2a, Gm48684, ENSMUSG00000114459, AI197445, ENSMUSG00000098836, ENSMUSG00000099323, Gpbp1,
Gm15326, Gm15322, Ankrd55, Il6st, Plpp1, Esm1, Gzmk, Arl15, Gm6416, Gm18945, Nnt, ENSMUSG00000116207, Gm20769, Tcstv4, Gm3739, Kctd6, Hmgb3-ps, Mnd1-ps, Fhit, Gm47743, Rarb, Gm48162, Anxa7, Pofut4, Gm23502,
ENSMUSG00000089887, Gm47907, 4930572O13Rik, Anxa11, Erc2, ENSMUSG00000109849, Actr8, Itih1, Sh3bp5, ENSMUSG00000089241, Gm49309, Ncoa4, Frmpd2, Gm18813, Bmpr1a, Gm49024, Gm17940, ENSMUSG00000089021, Tspan14, Gm15765, Gnpnat1, Ktn1, Gm49307, Gm6498, Gm49120,
Gm48940, Gm36146, Rnase6, Gm49256, Mettl3, Trav4-4-dv10, Trdv2-1, Traj49, Traj24, Traj23, Slc7a7, Haus4, Homez, Carmil3, Emc9, Gm49299, Sdr39u1, Gja3, Cryl1, Gm25614, ENSMUSG00000114720, ENSMUSG00000090881, Phf11a, Phf11b, Amer2,
ENSMUSG00000115627, ENSMUSG00000099039, Gucy1b2, Gm4151, Mir124a-1, Gm26225, Extl3, Dpysl2, Gm5464, ENSMUSG00000114697, Gm47212, ENSMUSG00000114396, Rhobtb2, Pdlim2, Gm49174, Lrch1, Gm4278, Lrrc63, Cog3, Mir759, Gm49053, 4930529K09Rik, Gm23225, Klf5, Gm41231,
ENSMUSG00000115319, ENSMUSG00000088971, Mir5130, Kctd12, Slain1os, Gm6145, ENSMUSG00000093362, Gm38045, Mbnl2, AA536875, Fgf14, ENSMUSG00000115490, Ttc33, ENSMUSG00000087532, Ptger4, Gm37743, Wdr70, Nadk2, 4930556M19Rik, Tars1, Sub1, Golph3, 1810049J17Rik, ENSMUSG00000115261, Mir7212,
Gm41279, ENSMUSG00000115399, Gm23903, Gm49283, Gm49285, Tspyl5, Mtdh, 9430069I07Rik, Nipal2, Polr2k, Spag1, Zfp706, Gm26766, Gm8705, Azin1, Gm49077, Abra, Emc2, Gm10373, Tmem74, Pkhd1l1, Gm2267, Csmd3, Trps1, Mir1907,
Derl1, ENSMUSG00000098308, Asap1, ENSMUSG00000115646, ENSMUSG00000115784, Dnaaf11, Phf20l1, Ndrg1, 1700012I11Rik, Gm19199, Ago2, Ptk2, Gm49066, Dennd3, ENSMUSG00000116256, Adgrb1, Arc, Ly6e, Gm15945, Mroh6, Plec, Parp10, Grina, Mir6953, Fbxl6,
Slc52a2, Vps28, Slc33a2, Nol12, Gm49471, Maff, Mgat3, Atf4, Rps19bp1, 8430426J06Rik, Rbx1, Aco2, Phf5a, Pmm1, Srebf2, ENSMUSG00000116409, Lncppara, ENSMUSG00000116171, ENSMUSG00000093261, Chkb, Gm44502, Lrrk2, Yaf2, Gm49169, Arid2,
Senp1, ENSMUSG00000097150, Tuba1a, Gm49450, Prpf40b, Tmbim6, Faim2, ENSMUSG00000116250, AU021063, Gm5414, Gm4544, Atp5mc2, Mir688, Calcoco1, Gm10830, ENSMUSG00000101356, Zfp263, Zfp597, Crebbp, Gm15885, Ubald1, Mgrn1, Usp7, Tvp23a, Ciita,
Socs1, Litaf, Rsl1d1, 2610020C07Rik, ENSMUSG00000085732, Bfar, Pphln1-ps1, Rrn3, ENSMUSG00000089207, Ifitm7, Snai2, ENSMUSG00000069315, Gm53024, Fgd4, Ppil2, Prodh, Iglc2, Iglj2, Iglv3, B3gnt5, Ephb3, Gm49607, Dnajb11, Tbccd1, Adipoq,
St6gal1, BC106179, Il1rap, Gmnc, Plaat1, Gm49636, Ppp1r2, Dlg1, Bex6, Tnk2, Tnk2os, Gm15657, Mylk, Slc49a4, Hspbap1, ENSMUSG00000093822, ENSMUSG00000094639, ENSMUSG00000094139, Hcls1, Pla1a, Gap43, Gm49734, Ccdc191, Qtrt2, Boc,
Mir3081, Gm6912, 6430553K19Rik, Cip2a, Cd47, Bbx, G730013B05Rik, Cblb, Nfkbiz, Senp7, ENSMUSG00000116999, Tomm70a, Gm49579, Cmss1, St3gal6, Ftdc2, Or5k8, Or5ac20, Cggbp1, ENSMUSG00000076284, Btg3, ENSMUSG00000093988, Ncam2, Gm49226, Gm7667,
Tiam1, Gm49704, Sod1, Hunk, Urb1, ENSMUSG00000116964, Dop1b, Gm48978, Vps26c, Ets2, Get1, Sh3bgr, Gm49907, Prdm15, ENSMUSG00000023795, Snx9, Synj2, Dynlt1b, Gm6553, Sft2d1, 4930506C21Rik, Gm49987, Map3k4, 4732491K20Rik, Thbs2,
Pdcd2, Zfp229, Tnfrsf12a, Jpt2, Unkl, Ciao3, Fbxl16, Wdr24, Pigq, Gm16580, Ergic1, Dusp1, Crebrf, Gm50316, Gm10505, Smim29, Snrpc, Gm16195, Trp53cor1, Zfand3, Slc37a1, ENSMUSG00000118295, Gm38099, ENSMUSG00000116414, Akap8l,
Cyp4f41-ps, Zfp472, Zfp81, ENSMUSG00000089189, Ehmt2, 1110038B12Rik, Gm25744, Vars1, Ier3, Flot1, Mdc1, Crisp1, Adgrf5, Supt3, Spats1, Gm25008, Pex6, Trerf1, Cimip3, Treml2, Rftn1, Gm49901, ENSMUSG00000102744, Gm5094, Kat2b,
Sgo1, ENSMUSG00000093740, Zfp119b, Yju2, Gm16712, Gm49887, Clpp, 4930405O22Rik, Fbxl17, Pja2, 4930583I09Rik, Tmem232, Rab31, Ppp4r1, Ndufv2, Themis3, Zbtb14, Gm20703, Tgif1, ENSMUSG00000097154, Lclat1, Gm17538, Heatr5b, Prkd3, Gm24240,
Rpl21-ps7, Lrpprc, Slc3a1, Six3, Gm28528, ENSMUSG00000087710, ENSMUSG00000117628, Calm2, Gm30794, Gm50056, Nrxn1, ENSMUSG00000105064, Gm22593, Mtpap, Wac, ENSMUSG00000117505, Thoc1, Gm49970, Kctd1, Mapre2, Mir187, ENSMUSG00000117604, Gm49978, ENSMUSG00000055771, Nrep,
Gm10549, Wnt8a, ENSMUSG00000118380, Lrrtm2, Gm50145, Sra1, ENSMUSG00000065145, Pcdhac2, Pcdhgc5, Spry4, ENSMUSG00000118257, Fgf1, Gm31019, Tcerg1, Gpr151, ENSMUSG00000084959, Dpysl3, Gm50125, Gm38337, Arl14epl, Gm41720, Gm50457, Gm19466, Cep120, Csnk1g3,
Gm50361, Gm50365, AC163347.1, Gramd2b, Iigp1, Smim3, Synpo, Mir5107, Tcof1, Camk2a, Grpel2, 1500015A07Rik, Napg, Prdx1-ps, Gm50352, ENSMUSG00000114210, Gm50462, Oacyl, Lman1, Rnmt, Mims1, ENSMUSG00000110211, 4930503L19Rik, Stard6, Cxxc1,
ENSMUSG00000118294, Slc14a1, ENSMUSG00000095883, Slc66a2, Nfatc1, Gm30889, Rttn, Mir6359, Cd226, 1810055G02Rik, Gm36608, Doc2g, Gm50372, Cd248, Kat5, Scyl1, ENSMUSG00000043488, Neat1, ENSMUSG00000098986, Pola2, Sac3d1, Gm50151, Gm54798, Otub1, Mark2,
Lgals12, Chrm1, 9830166K06Rik, Polr2g, Ubxn1, Mta2, ENSMUSG00000114220, Rab3il1, Pepf, Tmem109, Ms4a1, Oosp1, ENSMUSG00000109007, Dtx4, Zfp91, Lpxn, Gm44505, Or10q12, Prune2, Gm32750, ENSMUSG00000118047, ENSMUSG00000118273, Pabir1, Gm50121, Gm35438,
Gm28228, Uhrf2, Rpl31-ps20, Cstf2t, Prkg1, ENSMUSG00000114443, Minpp1, Gm54639, Pten, Gm29946, Ifit3b, Ifit1, Ifit1bl2, Pank1, ENSMUSG00000114235, Tnks2, A330032B11Rik, Gm25268, Pik3ap1, ENSMUSG00000044065, Lcor, Frat2, Gm46644, Gm6937, Gm34636,
Dnmbp, Erlin1, ENSMUSG00000117958, Scd4, ENSMUSG00000117848, Kazald1, Fbxw4, Oga, Kcnip2, Nolc1, Cuedc2, Wbp1l, Taf5, Calhm2, Neurl1a, Sh3pxd2a, Gm26085, ENSMUSG00000118003, Dusp5, Gm50394, Pdcd4, Gucy2g, ENSMUSG00000099746, Nrap, Gm50100,
Gm50270, Pnliprp1, Rpp38, Fam107b, Gm38348, Gm23691, Bend7, Ucma, Mcm10, A230108P19Rik, Echdc3, Itih5, Sfmbt2, Mir669h, Mir669i, ENSMUSG00000080686, Gm37520, Il2ra, Il15ra, Ankrd16, Fbh1, Vim, ENSMUSG00000087086, Msrb2, 4921504E06Rik,
Gm13377, Apbb1ip, ENSMUSG00000081648, Nsmf, ENSMUSG00000092845, Slc34a3, Grin1, Kcnt1, Ubac1, Nacc2, Dnlz, ENSMUSG00000086779, Barhl1, Spout1, Fnbp1, Gm37169, St6galnac4, Sh2d3c, Tor2a, Stxbp1, Garnl3, Zbtb34, ENSMUSG00000089596, Phf19, ENSMUSG00000085599,
Gm35202, ENSMUSG00000087187, Gm44183, Kynu, ENSMUSG00000098320, Rnd3, Stam2, Kcnj3, Gpd2, ENSMUSG00000054181, Acvr1, Upp2, Gm13565, Klhl41, Fastkd1, Klhl23, ENSMUSG00000087789, Dlx1, ENSMUSG00000086546, Wipf1, Chn1os3, Itga4, Itprid2, Pde1a, Dusp19,
Nup35, Gm25420, Fam171b, Zdhhc5, Gm13715, Or5d41, Slc39a13, Dgkz, Phf21a, ENSMUSG00000081730, Cry2, ENSMUSG00000083009, Mir129-2, Mir129b, Gm10800, Traf6, Prr5l, Gm13881, Lmo2, ENSMUSG00000083425, Kcna4, Gm13913, Gm20638, ENSMUSG00000105420, Meis2,
Fam98b, Thbs1, Gm13986, Gchfr, n-R5s204, Tyro3, Mapkbp1, Capn3, AV039307, Ttbk2, Map1a, Ell3, Golm2, Gm14019, Fgf7, Trpm7, Itpripl1, Gm14009, Morrbid, Gm14011, Gm10762, Vinac1, Gm25703, Sirpa, Snrpb,
Mrps26, 4930473A02Rik, Smox, Erv3, Cds2, AU019990, Crls1, Gm14104, Mir3090, Mir1952, ENSMUSG00000083274, Kif16bos, Pcsk2, Pcsk2os1, ENSMUSG00000086384, Naa20, Gm14116, A530006G24Rik, Gm24221, Entpd6, Abhd12, Mir1953, Rbck1, Asxl1, 2500004C02Rik,
Ahcy, ENSMUSG00000109877, Dynlrb1, Eif6, Gm16098, Gdf5, Spag4, Rbm39, Sack1d, Gm14221, Top1, Chd6, Gm45447, Gm11455, Dbndd2, Acot8, Zswim3, Pcif1, Cd40, Slc35h1, Trp53rka, ENSMUSG00000085129, Prex1, Znfx1, Zfas1,
Gm25878, ENSMUSG00000098430, Ube2v1, Adnp, Zfp64, 4930529I22Rik, Pfdn4, Gm16796, ENSMUSG00000085158, Dok5, Cbln4, ENSMUSG00000085949, Cass4, Ctsz, Adrm1, Dido1, Slc17a9, ENSMUSG00000087550, Mir124a-3, ENSMUSG00000098051, Eef1a2, Uckl1os, Tcea2, Pcmtd2, Polr3k,
Zfhx4, Stmn2, Gm37647, Tpd52, Gm38001, Ca13, ENSMUSG00000103769, Bhlhe22, ENSMUSG00000096211, Gyg1, Gm37480, Ect2, 1700125G22Rik, Mynn, Mfn1, ENSMUSG00000106584, Gm12532, ENSMUSG00000054779, Gm25574, Plk4, Gm2011, Larp1b, Gm40040, Jade1, Gm37843,
Gm10728, Gm2447, C130075A20Rik, ENSMUSG00000105444, Gm5641, Nbea, Gm26671, Ankub1, Tsc22d2, ENSMUSG00000105226, P2ry12, ENSMUSG00000088360, Gm16162, Slc33a1, Gm26850, Kcnab1, 4931440P22Rik, Tiparp, Lekr1, Ccnl1, Gm37305, Gm43516, Gm17402, Gm37380, Bche,
Gm24150, Tmem144, ENSMUSG00000103695, Map9, Trim2, Fhip1a, Rps3a1, Gm37933, Iqgap3, Mir3093, Gm3764, Sema4a, Efna4, ENSMUSG00000097004, Zbtb7b, Pbxip1, Adar, Tpm3, Chtop, S100a4, Sprr5, Lce1i, Them4, Lingo4, Mrpl9,
Oaz3, Lysmd1, Scnm1, Anp32e, Otud7b, ENSMUSG00000093507, Gm42743, H3c13, Gm20628, H2bc18, ENSMUSG00000094812, Prkab2, Wars2, Man1a2, ENSMUSG00000087759, Gm43465, Igsf3, Gm42939, Nhlh2, Gm42679, Csde1, Nras, Gm15986, Olfml3, Gm10964,
Bcl2l15, ENSMUSG00000104973, Slc16a1, ENSMUSG00000074344, Cd53, Gstm7, Celsr2, Sars1, Cfap276, Tmem167b, Gm43749, Dph5, A930005H10Rik, Gm26358, Gm29736, ENSMUSG00000093054, Alg14, Myoz2, Synpo2, Snora24, ENSMUSG00000104960, Arsj, Gm43765, Gm16958, Tifa,
ENSMUSG00000104787, Manba, Gm42822, Gm567, Mir6380, Gm43088, Gm19708, 1110002E22Rik, Gm16559, Adh5, Gm43678, 4930519L02Rik, Gm24728, Gm2505, Lmo4, Ccn1, ENSMUSG00000097183, Ddah1, Spata1, Gng5, Rpf1, Gm10287, ENSMUSG00000105797, AI115009, Gm43527,
Gm23941, 2210414B05Rik, Lyn, ENSMUSG00000083186, Penk, ENSMUSG00000085996, Clvs1, ENSMUSG00000086233, ENSMUSG00000085558, Otud6b, Gm37355, Atp6v0d2, Faxc, Epha7, Gm11922, Ankrd6, Btf3-ps8, Pm20d2, Gm11934, C9orf72, ENSMUSG00000084828, Rpl23a-ps6, Gm12381, ENSMUSG00000094959, ENSMUSG00000095871,
Mir5123, B4galt1, Bag1, Chmp5, Gm26049, ENSMUSG00000087623, Dctn3, Fancg, Atosb, Hint2, Rnf38, Dcaf10, Gm829, Ccdc180, Coro2a, Col15a1, Tgfbr1, Nr4a3, Plppr1, 4930522O17Rik, Elp1, Abitram, Frrs1l, Gm12530, Gm12538,
Ecpas, Gm12593, Snx30, Rnf183, Alad, Atp6v1g1, Gm25480, Tlr4, Brinp1, Gm24697, ENSMUSG00000088367, Tle1, C630043F03Rik, Nfib, ENSMUSG00000096801, Ttc39b, Snapc3, Rraga, Gm12631, Mir491, Cdkn2b, ENSMUSG00000088295, Fggy, Gm12682, Alg6,
Gm12801, E130102H24Rik, Pde4b, Slc35d1, Gm44037, Oma1, Plpp3, Gm37253, ENSMUSG00000085581, ENSMUSG00000028612, Scp2, Orc1, Prpf38a, Spata6, Skint7, Skint10, Gm28864, ENSMUSG00000028700, Lurap1, Gpbp1l1, Ccdc17, C530005A16Rik, Prdx1, Tesk2, Med8,
Szt2, P3h1, Ccdc30, Ppcs, Zmynd12, Hivep3, Mir30c-1, Smap2, Zmpste24, Cap1, ENSMUSG00000081528, Mir6398, ENSMUSG00000084757, Yrdc, 1110065P20Rik, Meaf6, Zc3h12a, Csf3r, Zmym6, ENSMUSG00000082047, Bsdc1, Tmem234, Eif3i, Gmeb1, Rab42,
Tmem222, Nr0b2, Arid1a, Hmgn2, Cd52, Cnksr1, Paqr7, Nipal3, Id3, Cdc42, Fam43b, Pla2g5, Micos10, Gm21969, Gm50453, Gm13031, Sdhb, Dnajc16, ENSMUSG00000085922, Gm13062, Pramel12, Miip, Fv1, 2510039O18Rik, Pex14,
Gpr157, Vamp3, Kcnab2, Nphp4, Vwa1, Ints11, Cptp, Isg15, ENSMUSG00000105800, ENSMUSG00000106658, ENSMUSG00000105864, Gm42685, Abcb1b, Gm5106, Gm42909, Gm42675, Pclo, Gm42446, Gm31752, ENSMUSG00000087768, Gm18830, Gm42660, Armc10, Fbxl13, Klhl7,
Gm42844, En2, Agbl5, Cgref1, Gm9924, Gm43660, Gm43809, Rbks, Fosl2, Gm43693, Poln, Haus3, Add1, Mir7036b, Gm42867, Msantd1, Dok7, Htra3, Mir7689, Tada2b, Cfap184, Crmp1, Wdr1, Bod1l, Gm43505,
Kcnip4, ENSMUSG00000083477, Ppargc1a, ENSMUSG00000077316, Gm40304, Pcdh7, 4932441J04Rik, Nwd2, Fam114a1, Mir574, Klhl5, ENSMUSG00000087748, Rfc1, Smim14, Gm43552, ENSMUSG00000107195, Rhoh, Gm43771, Chrna9, Rbm47, Gm22929, ENSMUSG00000084544, Uchl1, Uchl1os, Gm43282,
Gm23661, Gabra4, AU023070, Txk, 1700071G01Rik, Sgcb, Gm43799, 1700019F05Rik, Gm34648, Gm22011, ENSMUSG00000106611, ENSMUSG00000096303, Csn3, Jchain, Utp3, Adamts3, ENSMUSG00000106863, Gm43688, Odaph, Uso1, Art3, Shroom3, Cnot6l, Fras1, Gm24623,
Gm35394, Wdfy3, Arhgap24, Aff1, Gbp9, Gbp8, Gbp4, Gbp10, ENSMUSG00000105826, Ephx4, Gm42902, Gm26692, ENSMUSG00000105421, 4930428O21Rik, Gfi1, Evi5, Pus1, Mir701, Gm42797, Usp30, Gm42913, Oasl2, Srsf9, A930005G22Rik, Gm14508,
Srrm4, ENSMUSG00000041512, Suds3, Taok3, 4930413E15Rik, Oas1c, Oas1b, Gm42656, Trafd1, Gm42020, Naa25, Vps29, Rad9b, Arpc3, Anapc7, Gm10064, Rnf34, 4932422M17Rik, Psmd9, Kntc1, Rsrc2, Ogfod2, ENSMUSG00000085433, Pitpnm2, Atp6v0a2,
Gm42838, Gm42495, Rimbp2, Crcp, Asl, Ndufa12-ps, ENSMUSG00000088972, 4930563F08Rik, Gm42996, Gtf2ird2, Ncf1, Gm42885, Mir7228, Abhd11, Gm43372, Mlxipl, Pom121, Cux1, Ift22, Trim56, Gnb2, Agfg2, Zkscan1, Get4, ENSMUSG00000098690,
Gpr146, ENSMUSG00000085540, Mmd2, Fscn1, ENSMUSG00000097287, Trrap, Zkscan14, Zkscan5, Gm8494, ENSMUSG00000107164, 4930500F04Rik, ENSMUSG00000107387, ENSMUSG00000106734, Pon3, Dlx5, C1galt1, Coxfa4, Gm4876, St7, Gm42852, Gm26373, ENSMUSG00000106855, Tmem229a, Mir129-1, Gm43029,
Mir96, Mir183, Ube2h, 1700095J07Rik, 1700012C14Rik, Mest, Copg2, ENSMUSG00000085321, Tsga13, ENSMUSG00000086922, Cald1, Tmem140, Stmp1, Mtpn, Gm7492, Luc7l2, Tas2r138, Trbj2-1, Trbj2-2, Trbj2-3, Trbj2-4, Trbj2-5, Trbj2-7, Trbj2-6, Trbd2,
Or9a2, ENSMUSG00000107543, Tcaf2, Gm44034, Or2a55-ps1, Cntnap2, Ezh2, Gm25283, Lrrc61, Gimap9, Gpnmb, Igf2bp3, Gm32479, Snx10, ENSMUSG00000085412, Gm28402, Nt5c3, Vmn1r4, Ppm1k, Herc3, Snca, Gm31520, ENSMUSG00000106630, Igkv11-114, Igkv1-108,
Igkv10-96, Igkv10-95, Igkv19-93, Igkv8-34, Igkv7-33, Smyd1, Kdm3a, Reep1, Polr1a, Ptcd3, Ggcx, Mat2a, Particl, Capg, 6330415B21Rik, Gm44286, Ino80b, Gm44012, Tprkb, Nat8f1, Asprv1, Isy1, Gm44170, Kbtbd12, Gm43937,
Mcm2, Txnrd3, Nup210, Hdac11, Xpc, Lsm3, Slc6a6, Tmf1, Gm44102, Mitf, Gm23234, Gm43941, Gm43953, Setmar, Mtmr14, Sec13, Pparg, Gm44079, Cand2, Tmcc1, Csgalnact2, Dcp1b, Gm44260, Gm16556, Slc2a3,
Clstn3, Ptpn6, Gpr162, Zfp384, Chd4, Mir7045, ENSMUSG00000030337, Cd9, ENSMUSG00000101162, Akap3, Rad51ap1, Ferry3, Gm43635, Prmt8, Gm19065, Itfg2, BC035044, BC064078, Clec2f, Gm26160, 2310001H17Rik, Klra5, Klra1, Bcl2l14, ENSMUSG00000108196,
Crebl2, H4c16, Gm43969, Wbp11, BC049715, Lmo3, A830011K09Rik, Pik3c2g, Slco1a1, C2cd5, Kras, Gm15706, Fgfr1op2, Gm44270, Gm44022, Gm23462, Tsen34, Mboat7, Lair1, Leng8, D030047H15Rik, Ppp1r12c, Kmt5c, Gm24537, Rpl28,
Shisa7, Epn1, Zfp787, Gm45841, Gm36371, Clcn4, Mir5620, Zfp606, Zfp128, Mzf1, ENSMUSG00000108293, Selenow, Zfp541, Napa, Ccdc9, Tmem160, Pnma8a, Zfp296, Zfp93, Zfp61, ENSMUSG00000108360, Ethe1, Zfp575, Rabac1, 9130221H12Rik,
Pafah1b3, Numbl, ENSMUSG00000084974, Akt2, Zfp607b, Zfp607a, Zfp974, Gm44702, Map4k1, Eif3k, ENSMUSG00000109017, Ppp1r14a, Sipa1l3, Zfp84, Zfp790, Zfp74, Tyrobp, Gm10640, Garre1, Kctd15, Gm12756, Cebpg, ENSMUSG00000108333, Nudt19, Rpl17-ps9,
Ccne1, ENSMUSG00000101153, A230077H06Rik, AW146154, Gm20449, Siglecg, Siglecl2, Zfp719, 1700028J19Rik, 2410002F23Rik, Gm28496, Nr1h2, Napsa, Atf5, Nup62, Akt1s1, Tbc1d17, Mir707, Gm45713, Flt3l, Dkkl1, Snrnp70, Kcna7, Bcat2, Tmem143,
Syngr4, Kcnc1, Tph1, Ldha, Gm45041, Csrp3, ENSMUSG00000109203, ENSMUSG00000088722, Gabrb3, Mir344d-1, ENSMUSG00000095292, ENSMUSG00000096189, Mir344-2, Gm27252, E030018B13Rik, ENSMUSG00000093212, Tm2d3, Gm45102, Fam169b, ENSMUSG00000066697, ENSMUSG00000108427, Gm37620, 4930429H19Rik, A730056A06Rik, Gm44737,
ENSMUSG00000088683, 1500012K07Rik, AU020206, Det1, ENSMUSG00000108791, Isg20, Rlbp1, Gm37608, Sema4b, Gm45206, Gm44931, Whamm, Ramac, 3110040N11Rik, Gm45845, Gm45016, Efl1, Saxo2, A530021J07Rik, Gm39043, Gm44826, ENSMUSG00000092217, Ccdc83, Sytl2, Gm45130,
Rab30, Gm8309, Gm15416, Gm44633, Tsku, Gm44507, Map6, Gm26705, Rnf169, Plekhb1, Inppl1, Anapc15, Or52b3, Or51f5, Trim5, Trim30a, Tpp1, Nlrp10, Wee1, Sbf2, Gm21123, Eif4g2, Bmal1, ENSMUSG00000077644, A730082K24Rik,
Gm34225, ENSMUSG00000030664, Gm44652, Coq7, Crym, Gga2, Ubfd1, Ears2, Dctn5, Palb2, Gm44746, Gm45847, Gm45846, Sbk1, Nupr1, Gm57854, ENSMUSG00000064429, Zfp771, Dctpp1, ENSMUSG00000108760, Orai3, Stx4a, Kat8, Tial1, Gm32816,
Mcmbp, Tacc2, Chst15, Abraxas2, Gm28747, Edrf1, Mki67, C030029H02Rik, Bnip3, Cfap46, ENSMUSG00000110169, Bet1l, Ric8a, Gm45785, Pgghg, Chid1, Mob2, Gm25416, Tnni2, Tssc4, Gm28821, Tnfrsf22, Tnfrsf23, Mrgpre, Cttn,
Gm14376, LTO1, Bc1, Mrgprf, Camsap3, Fcer2a, Timm44, Cers4, Gm39128, Gm44799, Gm45044, 4833411C07Rik, ENSMUSG00000109291, Gm44714, Rab20, ENSMUSG00000096957, Mcf2l, Lamp1, ENSMUSG00000106670, Spag11a, Ckap2, Gm26714, Plekha2, ENSMUSG00000110148, Gm45343,
ENSMUSG00000110180, Tex15, Gm9951, ENSMUSG00000109880, Dusp4, Gm45301, Eri1, ENSMUSG00000104820, Gm45368, Sgcz, Micu3, Mir7666, Zdhhc2, Gm45512, Stox2, Cdkn2aip, Tenm3, Spata4, ENSMUSG00000089708, Wdr17, Hdnr, ENSMUSG00000109697, Hmgb2, Gm45358, ENSMUSG00000110419,
Gm45633, Aadat, 1700001D01Rik, Tmem192, ENSMUSG00000086156, 1700125H03Rik, Zfp868, Gmip, Ndufa13, Tssk6, Slc25a42, Iqcn, Ocel1, Pgls, Zfp882, Gm45694, Tpm4, Gm45798, Arhgap10, ENSMUSG00000097882, Smad1, Gm8077, Pkn1, Adgrl1, ENSMUSG00000074215,
Gm37352, Cacna1a, Lyl1, Calr, ENSMUSG00000087685, Mast1, ENSMUSG00000118643, Hook2, Fbxw9, A230103J11Rik, Mylk3, Gpt2, Dnaja2, Itfg1, Phkb, ENSMUSG00000098086, Rbl2, Bbs2, Adgrg1, Katnb1, Spmip8, Prss54, ENSMUSG00000081436, ENSMUSG00000110661, ENSMUSG00000110717,
ENSMUSG00000086842, Gm8748, Rrad, Dpep2nb, Rpl10-ps2, Terf2, Mir7075, ENSMUSG00000102271, ENSMUSG00000110625, Gm20686, Pkd1l3, Ap1g1, Vac14, Cog4, Sf3b3, St3gal2, Rfwd3, Mir7076, Kars1, Terf2ip, Syce1l, Gcsh, Plcg2, Cdh13, ENSMUSG00000064801,
Gse1, Gins2, ENSMUSG00000097773, Gm28324, ENSMUSG00000110631, ENSMUSG00000098109, ENSMUSG00000097637, Fam89a, Trim67, Sipa1l2, Coa6, Gm26759, Gm10722, Gm11168, Gm10720, Gm10715, Mir101c, Gucy1a2, Mmp10, 1700019J19Rik, Sesn3, ENSMUSG00000074508, Gm22620, Gm24357, Gm25791,
Gm23455, ENSMUSG00000106649, Smco4, 4930540M03Rik, Zfp317, Zfp266, Pin1, Angptl6, Tyk2, Cdkn2d, Tmed1, Epor, Zfp809, ENSMUSG00000110759, ENSMUSG00000098940, Herpud2, Gm29642, Acad8, Thyn1, Gm48858, Ntm, Kcnj1, Gm38292, Gm38346, Gm31871,
Gm47778, Dcps, ENSMUSG00000111059, Gm25630, Spa17, Gm6796, Or8c20, AW551984, Or10d5j, ENSMUSG00000097205, Ubash3b, Arhgef12, Pou2f3, Gm29961, Cbl, C2cd2l, Dpagt1, Rps25, Trappc4, Cxcr5, Gm47230, Gm3953, Phldb1, Scn2b, Il10ra,
ENSMUSG00000110997, Zpr1, ENSMUSG00000110864, Gm47141, Nnmt, Cryab, Hspb2, Mir34b, Mir34c, Gm6980, Gm47957, AI593442, Gm1715, Rab39a, Tnfaip8l3, Dmxl2, Chrnb4, Gm7395, Nrg4, Tmem266, ENSMUSG00000110989, Rcn2, Snupn, Ulk3, Csk,
Ubl7, ENSMUSG00000103486, Celf6, 2010001M07Rik, ENSMUSG00000111147, ENSMUSG00000111180, Aagab, Iqch, Snapc5, Dis3l, Parp16, Snx1, Gm23428, ENSMUSG00000089450, Mir7241, Anxa2, Rnf111, Gm37663, Gm27159, Gm19353, Mns1, Gm37234, Pigb, Pigbos1, Rsl24d1,
Myo5c, Leo1, Bmp5, Gm26903, Gm34829, ENSMUSG00000065037, C920006O11Rik, ENSMUSG00000111423, Mto1, Gm17324, Gm47430, Gm47499, Gm39377, Cox7a2, Cdc50a, 4930429F24Rik, Gm18292, Htr1b, Gm37837, ENSMUSG00000111839, Gm37307, Elovl4, Ibtk, ENSMUSG00000103715, Gm5619,
Nt5e, Snhg5, Zfp949, 9330159M07Rik, Gm26611, Gm29608, Mir6386, Gm29395, Slc9a9, U2surp, Gm28424, Gm24004, ENSMUSG00000102097, Gm25607, Rbp2, Cep70, Gm38327, Armc8, Pccb, Gm37953, Gm37945, Cep63, Anapc13, ENSMUSG00000084539, 4932413F04Rik,
Gm29154, Ackr4, Mrpl3, Dusp7, Acy1, Gm23595, Hemk1, Zmynd10, Naa80, Hyal3, Ifrd2, Gm16343, Uba7, Gm20661, Mir425, ENSMUSG00000092915, ENSMUSG00000103103, Mir191, Wdr6, Ccdc51, Tma7, Cspg5, Mir6236, Lrrc2, Gm26409,
Gm39436, Clasp2, Cmtm8, Osbpl10, Rbms3, ENSMUSG00000098161, Csrnp1, Rpsa, Hhatl, Gm47115, Gm47117, Gm26797, Abhd5, Gm17020, Fyco1, Otud5, Pim2, Cybb, Mid1ip1, Maoa, Ndufb11, Rbm10, Dock11, ENSMUSG00000084616, Rhox3b-ps,
Gm6024, Stag2, Gm37564, Utp14a, ENSMUSG00000081526, Or1aa2, ENSMUSG00000058932, Rbmx, F9, Cdr1os, Gm53013, Vma21, Mir105, Arhgap4, Emd, Gm14770, Il1rapl1, Pdk3, Klhl15, Fam90a1b, Apoo, Msn, Il2rg, ENSMUSG00000092463, Ercc6l,
Phka1, Nap1l2, ENSMUSG00000098262, Jpx, ENSMUSG00000099189, ENSMUSG00000098825, ENSMUSG00000099287, P2ry10b, Gm7823, Tceal6, Gprasp1, Armcx5, Radx, Kdm5c, Sat1, Acot9, Gm15244, Gm15242, ENSMUSG00000084689, Tceanc, ENSMUSG00000087340, Tlr7, Mid1, G530011O06Rik, Ddx3y
